Organism: Caenorhabditis elegans
Source: WormEnrichr library GO Biological Process AutoRIF Predicted zscore
Set type: genes predicted for the term from their co-expression with genes already linked to it

Genes (200):
agr-1, alr-1, arl-3, arrd-4, ast-1, atf-2, atf-6, B0250.12, bath-38, bbs-9, bkip-1, C03A3.1, C05D9.7, C05E11.3, C06A6.2, C08F1.11, C11H1.7, C16H3.3, C17G1.5, C29H12.6, C40A11.6, C44H9.7, C48B4.3, C56G2.4, calf-1,
ceh-22, ceh-31, ceh-34, ceh-45, ceh-58, ceh-6, ces-1, cey-1, cfz-2, che-2, cnd-1, cog-1, cpg-24, cst-1, cutl-9, cwn-2, daf-19, dct-1, ddr-2, dma-1, dmd-4, dmd-5, dsh-1, dyf-1, dyf-18,
dyf-7, efn-2, egl-30, egl-46, elt-6, epn-1, exc-9, eya-1, eyg-1, F07A5.4, F09E10.6, F11C1.7, F13E9.11, F14B4.1, F18A11.2, F20C5.6, F32D1.3, F33E2.5, F38B6.6, F47G4.4, F52G3.1, F53A3.1, F53B3.5, F53C3.3, F57A8.1,
F57B1.6, F57G12.1, F58H1.5, F59B2.8, F59B2.9, faxc-1, fbxb-101, fbxb-77, fbxc-20, fkb-7, flcn-1, ftt-2, gogo-1, H28G03.2, ham-1, hbl-1, hil-7, hlh-13, hlh-14, hmg-1.2, hot-6, hpk-1, hst-3.2, ifa-3, ifta-2,
igcm-2, igcm-4, ins-34, jbts-14, K01A2.4, K04B12.2, K07C11.10, K09F5.6, kal-1, ldb-1, lim-7, lin-11, lin-39, lntl-1, lrch-1, mab-20, magu-2, magu-3, mbk-2, mec-8, mig-10, mig-2, miz-1, mks-3, mob-3,
mps-2, nab-1, nhr-270, nhr-46, nhr-56, nlr-1, nphp-1, nsy-4, osm-12, pat-9, pha-4, prkl-1, R02D5.1, R07E5.17, R11G1.2, rabr-1, rgs-1, rhgf-2, rig-5, scpl-3, sdn-1, set-19, set-20, sfrp-1, skr-21,
somi-1, spig-12, sto-1, sup-12, syd-9, sym-2, T04G9.4, T09B4.5, T10B5.4, T20F10.2, T26C12.3, tag-275, tbx-2, tlp-1, tmem-218, tsp-17, ttbk-7, ttx-1, ttyh-1, twf-2, ugt-50, unc-115, unc-120, unc-3, unc-30,
unc-6, unc-86, vab-3, W03G11.4, W04A8.4, W05H12.2, Y105E8B.7, Y110A2AL.4, Y116A8C.3, Y119C1B.10, Y22D7AL.6, Y41D4B.6, Y47G6A.32, Y51H4A.1, Y55D5A.1, Y65A5A.1, zag-1, zchc-1A, zfp-1, zig-10, zig-8, ZK287.1, ZK484.3, ZK512.1, ZK792.7

Gene list: mesodermal cell fate specification (GO:0007501)
